# congenital vertical talus

Organism: Rattus norvegicus
Source: Alliance of Genome Resources disease annotations
Evidence codes: IEA electronic annotation

A connective tissue disease characterized by dislocation of the talonavicular joint with vertical orientation of the talus and rigid dorsal dislocation of the navicular, equinus deformity of the calcaneus, abduction deformity of the forefoot, and contracture of the soft tissues of the hind- and mid-foot that has material basis in heterozygous mutation in the HOXD10 gene on chromosome 2q31.1.

Associated genes (1):
- Hoxd10 (homeo box D10): implicated via orthology, IEA based on HOXD10 (Hsa)

Identifier: DOID:0111568
Synonyms: Charcot-Marie-Tooth Disease, Foot Deformity of; congenital convex foot; congenital rocker-bottom foot; CVT; HOXD10-RELATED DISORDER; pes valgus, congenital convex
Parent terms: is a autosomal dominant disease; is a Charcot-Marie-Tooth disease; is a connective tissue disease; is a Congenital Foot Deformities
